# Tie signaling pathway

Organism: Gallus gallus
Source: Gene Ontology annotations
Aspect: biological process
Evidence codes: IBA biological aspect of ancestor; IEA electronic annotation

The series of molecular signals initiated by an angiopoietin binding to the Tie receptor, and ending with the regulation of a downstream cellular process, e.g. transcription.

Genes annotated directly (2):
- TEK (TEK receptor tyrosine kinase): involved in, IEA
- ANGPT2 (angiopoietin 2): involved in, IBA; IEA

Identifier: GO:0048014
Synonyms: Tek receptor signaling; Tie receptor signaling pathway; Tie receptor signalling pathway
Parent terms: is a cell surface receptor protein tyrosine kinase signaling pathway
